Compounds and their targets, Probes & Drugs
Organism: Homo sapiens
Each line gives the genes, then the name.

POLB (biochemical pActivity 4.65) -> ML032 Analog
POLB (biochemical pActivity 4.65) -> WAY-302668
POLB (biochemical pActivity 4.65) -> CL-271214
POLB (biochemical pActivity 4.65) -> PD229789
POLB (biochemical pActivity 4.65) -> PD230728
POLB (biochemical pActivity 4.65) -> PD233915
POLB (biochemical pActivity 4.65); L3MBTL1 (biochemical pActivity 4.4); KDM4E (biochemical pActivity 4.55) -> Prangolarin Hydrate
POLB (biochemical pActivity 4.7) -> PD229389
POLB (biochemical pActivity 4.7); MAPT (biochemical pActivity 5.25); FTL (biochemical pActivity 6.05) -> PD228566
POLB (biochemical pActivity 4.7); MAPT (biochemical pActivity 6.4) -> PD226632
POLB (biochemical pActivity 4.73) -> PD177930
POLB (biochemical pActivity 4.75) -> WAY-350920
POLB (biochemical pActivity 4.79); POLK (biochemical pActivity 4.06) -> TALAROFLAVONE
POLB (biochemical pActivity 4.8) -> PD227070
POLB (biochemical pActivity 4.85) -> WAY-660418
POLB (biochemical pActivity 4.85); HTT (biochemical pActivity 5.05) -> WAY-334807
POLB (biochemical pActivity 4.85); RORC (biochemical pActivity 4.8) -> WAY-646986
POLB (biochemical pActivity 4.85); RXFP1 (biochemical pActivity 4.45); MAPT (biochemical pActivity 5.3) -> PD227502
POLB (biochemical pActivity 4.85); TP53 (biochemical pActivity 4.75) -> PD230808
POLB (biochemical pActivity 4.9); MAPT (biochemical pActivity 4.65); THRB (biochemical pActivity 6.1) -> PD231528
POLB (biochemical pActivity 4.95) -> PD231872
POLB (biochemical pActivity 4.95); ALPL (biochemical pActivity 4.65); IAP (biochemical pActivity 5.28; cellular pActivity 6.4) -> ML259 Analog
POLB (biochemical pActivity 4.95); IMPA1 (biochemical pActivity 4.5) -> WAY-646152
POLB (biochemical pActivity 4.95); MAPT (biochemical pActivity 4.65) -> PD232695
POLB (biochemical pActivity 4.96) -> (+)-Myristinin A
POLB (biochemical pActivity 4.97) -> PD181338
POLB (biochemical pActivity 5.0) -> WAY-380171
POLB (biochemical pActivity 5.0) -> PD227134
POLB (biochemical pActivity 5.0) -> PD228475
POLB (biochemical pActivity 5.0); HPGD (biochemical pActivity 6.75) -> STK393606
POLB (biochemical pActivity 5.0); RORC (biochemical pActivity 4.85) -> PD229557
POLB (biochemical pActivity 5.15) -> PD226570
POLB (biochemical pActivity 5.15) -> PD226643
POLB (biochemical pActivity 5.25); FFP (biochemical pActivity 4.3) -> WAY-300062
POLB (biochemical pActivity 5.3) -> Alpha,beta-methylene-dATP
POLB (biochemical pActivity 5.3); THRB (biochemical pActivity 7.1) -> PD232582
POLB (biochemical pActivity 5.35) -> PD228924
POLB (biochemical pActivity 5.35); ALDH1A1 (biochemical pActivity 4.6) -> PD233188
POLB (biochemical pActivity 5.37) -> (+)-Myristinin D
POLB (biochemical pActivity 5.39) -> PD181288
